cerebral cortex pyramidal cell degeneration
Mus musculus, Mouse Genome Informatics, Mammalian Phenotype annotations of single-gene genotypes

a retrogressive impairment or destruction of the projection neuron in the pyramidal layer of the cerebral cortex

Identifier: MP:0010013
Synonyms: cerebral cortex pyramidal neuron degeneration
Parent terms: is a abnormal cerebral cortex pyramidal cell morphology

Genes whose perturbation gives this phenotype (1):
- Clcn7 (chloride channel, voltage-sensitive 7): Clcn7<tm1.1Lex>/Clcn7<tm1.1Lex> PMID:20448277
